# body wall musculature (part 3 of 4)

Organism: Caenorhabditis elegans
Source: Alliance of Genome Resources curated wild-type expression

Longitudinal bands of muscle cells surrounding animal body, with one band running in each quadrant of the body, regulated contraction and relaxation of these muscles cause locomotion.

Genes expressed here, continued:
- mig-5: (Nematoda Life Stage, expression assay) PMID:29348144
- mig-6: (Nematoda Life Stage, RNA in situ) PMID:19297413; (Nematoda Life Stage, in situ reporter) PMID:20805556; 2 more
- mir-1: (Nematoda Life Stage, in situ reporter) PMID:18510933
- mir-241: (Nematoda Life Stage, in situ reporter) PMID:16139229; (Nematoda Life Stage, in situ reporter) PMID:18981266
- mir-53: (Nematoda Life Stage, in situ reporter) PMID:18981266
- mir-57: (Nematoda Life Stage, in situ reporter) PMID:20824072
- mir-67: (all stages Ce, in situ reporter) PMID:20226079
- mir-71: (all stages Ce, in situ reporter) PMID:20226079; (Nematoda Life Stage, in situ reporter) PMID:22482727; 1 more
- mir-794: (Nematoda Life Stage, in situ reporter) PMID:18981266
- mir-80: (Nematoda Life Stage, in situ reporter) PMID:24009527; (Nematoda Life Stage, in situ reporter) PMID:18981266
- mir-83: (all stages Ce, in situ reporter) PMID:30595472
- mir-90: (Nematoda Life Stage, in situ reporter) PMID:18981266
- miz-1: (Nematoda Life Stage, in situ reporter) PMID:15338614
- mlc-1: (Nematoda Life Stage, in situ reporter) PMID:17848203; (Nematoda Life Stage, RNA in situ) PMID:9799259
- mlc-2: (Nematoda Life Stage, RNA in situ) PMID:16854972; (Nematoda Life Stage, RNA in situ) PMID:9799259
- mlc-3: (Nematoda Life Stage, in situ reporter) PMID:15338614; (Nematoda Life Stage, in situ reporter) PMID:21611156
- mlk-1: (Nematoda Life Stage, in situ reporter) PMID:18809575
- mlp-1: (Nematoda Life Stage, in situ reporter) PMID:15338614; (Nematoda Life Stage, in situ reporter) PMID:21611156
- mls-2: (Nematoda Life Stage, in situ reporter) PMID:17244357
- mmad-1: (Nematoda Life Stage, in situ reporter) PMID:11997343
- mnk-1: (Nematoda Life Stage, in situ reporter) PMID:25851606
- mnm-2: (Nematoda Life Stage, in situ reporter) PMID:17916347
- mnp-1 (Matrix non-peptidase homolog 1): (3-fold embryo Ce, in situ reporter) PMID:18452914; (1.5-fold embryo Ce, in situ reporter) PMID:18452914; 3 more
- moc-1: (Nematoda Life Stage, in situ reporter) PMID:15338614
- mod-1: (Nematoda Life Stage, in situ reporter) PMID:23023001
- molo-1: (Nematoda Life Stage, in situ reporter) PMID:15338614; (Nematoda Life Stage, in situ reporter) PMID:22922783
- mom-2: (Nematoda Life Stage, in situ reporter) PMID:20711352; (Nematoda Life Stage, in situ reporter) PMID:16930586
- mps-2 (MiRP K channel accessory Subunit): (adult Ce, in situ reporter) PMID:33259792
- mpz-1: (Nematoda Life Stage, in situ reporter) PMID:30417267; (Nematoda Life Stage, in situ reporter) PMID:16890216
- mrp-5: (Nematoda Life Stage, in situ reporter) PMID:11997343
- mrp-7: (Nematoda Life Stage, in situ reporter) PMID:15338614
- mrpl-18 (Large ribosomal subunit protein uL18m): (Nematoda Life Stage, in situ reporter) PMID:17244357
- mrpl-38: (Nematoda Life Stage, in situ reporter) PMID:15338614
- mstr-1 (AN1-type domain-containing protein): (Nematoda Life Stage, in situ reporter) PMID:15338614; (Nematoda Life Stage, in situ reporter) PMID:21611156
- mtch-1: (Nematoda Life Stage, in situ reporter) PMID:28127879; (Nematoda Life Stage, in situ reporter) PMID:15338614
- mtm-1: (Nematoda Life Stage, in situ reporter) PMID:19816564
- mtm-3: (Nematoda Life Stage, immunohistochemistry) PMID:18393358
- mtm-5: (Nematoda Life Stage, in situ reporter) PMID:15338614
- mtss-1: (Nematoda Life Stage, in situ reporter) PMID:15338614
- mup-4: (Nematoda Life Stage, in situ reporter) PMID:11470827
- mvk-1: (Nematoda Life Stage, in situ reporter) PMID:15338614
- myo-3 (Myosin-3): (Nematoda Life Stage, in situ reporter) PMID:17848203; (Nematoda Life Stage, in situ reporter) PMID:18174190; 2 more
- myrf-1: (Nematoda Life Stage, in situ reporter) PMID:15338614
- nas-39: (Nematoda Life Stage, in situ reporter) PMID:15338614; (Nematoda Life Stage, in situ reporter) PMID:20109220
- nas-6: (Nematoda Life Stage, in situ reporter) PMID:20109220
- nath-10: (Nematoda Life Stage, in situ reporter) PMID:15338614
- ncl-1: (Nematoda Life Stage, in situ reporter) PMID:15338614
- ncs-4 (EF-hand domain-containing protein): (Nematoda Life Stage, in situ reporter) PMID:25653349
- ncs-5: (Nematoda Life Stage, in situ reporter) PMID:25653349
- ncx-2: (Nematoda Life Stage, in situ reporter) PMID:23893482
- ndk-1: (Nematoda Life Stage, in situ reporter) PMID:15338614; (Nematoda Life Stage, in situ reporter) PMID:23900546
- ndnf-1: (Nematoda Life Stage, in situ reporter) PMID:15338614
- nduf-7: (Nematoda Life Stage, in situ reporter) PMID:15338614; (Nematoda Life Stage, in situ reporter) PMID:26038366
- nduf-9: (Nematoda Life Stage, in situ reporter) PMID:15338614
- nep-2: (Nematoda Life Stage, in situ reporter) PMID:20929849
- nfi-1: (Nematoda Life Stage, in situ reporter) PMID:16242019; (Nematoda Life Stage, in situ reporter) PMID:18651662
- ngat-1: (elongating embryo Ce, in situ reporter) PMID:28817611; (adult Ce, in situ reporter) PMID:28817611; 2 more
- nhl-1: (Nematoda Life Stage, in situ reporter) PMID:15338614
- nhl-2: (Nematoda Life Stage, in situ reporter) PMID:15338614
- nhr-1: (Nematoda Life Stage, in situ reporter) PMID:38356318
- nhr-17: (Nematoda Life Stage, in situ reporter) PMID:15338614
- nhr-40: (Nematoda Life Stage, in situ reporter) PMID:16920335
- nhr-66: (Nematoda Life Stage, in situ reporter) PMID:23586691
- nhr-76: (Nematoda Life Stage, in situ reporter) PMID:10545240
- nhx-8: (Nematoda Life Stage, in situ reporter) PMID:15338614
- nid-1: (Nematoda Life Stage, RNA in situ) PMID:10753123; (Nematoda Life Stage, immunohistochemistry) PMID:11071916
- nifk-1: (Nematoda Life Stage, in situ reporter) PMID:15338614
- nkcc-1: (Nematoda Life Stage, in situ reporter) PMID:25644702
- nlg-1: (Nematoda Life Stage, in situ reporter) PMID:20083577; (Nematoda Life Stage, in situ reporter) PMID:21611156
- nlp-15: (Nematoda Life Stage, in situ reporter) PMID:17612406
- nlp-21: (Nematoda Life Stage, in situ reporter) PMID:17612406
- nmad-1: (Nematoda Life Stage, in situ reporter) PMID:15338614
- nmt-1: (Nematoda Life Stage, in situ reporter) PMID:15338614
- nog-1: (Nematoda Life Stage, in situ reporter) PMID:24552710
- nol-6: (Nematoda Life Stage, in situ reporter) PMID:15338614
- nono-1: (Nematoda Life Stage, in situ reporter) PMID:21611156; (Nematoda Life Stage, in situ reporter) PMID:15338614
- nonu-1: (Nematoda Life Stage, in situ reporter) PMID:15338614
- npax-4: (Nematoda Life Stage, in situ reporter) PMID:17244357
- npp-19: (Nematoda Life Stage, in situ reporter) PMID:15338614
- npr-5: (Nematoda Life Stage, in situ reporter) PMID:19356718; (Nematoda Life Stage, in situ reporter) PMID:35239681
- nra-1 (Nicotinic receptor-associated protein 1): (Nematoda Life Stage, in situ reporter) PMID:15990870
- nra-2: (Nematoda Life Stage, in situ reporter) PMID:19609303
- nra-4: (Nematoda Life Stage, in situ reporter) PMID:15338614; (Nematoda Life Stage, in situ reporter) PMID:19609303
- nrd-1: (Nematoda Life Stage, in situ reporter) PMID:15338614
- nrde-3: (Nematoda Life Stage, expression assay) PMID:36790166
- nrf-5: (Nematoda Life Stage, in situ reporter) PMID:22727700
- nstp-4: (Nematoda Life Stage, in situ reporter) PMID:17652078; (Nematoda Life Stage, in situ reporter) PMID:15338614
- nte-1: (Nematoda Life Stage, in situ reporter) PMID:15338614
- ntfc-1: (Nematoda Life Stage, in situ reporter) PMID:15338614
- ntl-2.1: (Nematoda Life Stage, in situ reporter) PMID:15338614
- ntl-3: (Nematoda Life Stage, in situ reporter) PMID:15338614
- nuc-1 (Deoxyribonuclease-2): (adult Ce, in situ reporter) PMID:19809494; (larva Ce, in situ reporter) PMID:19809494
- nucb-1: (Nematoda Life Stage, in situ reporter) PMID:18629017
- nud-2: (Nematoda Life Stage, in situ reporter) PMID:11997343
- nuo-3: (Nematoda Life Stage, in situ reporter) PMID:15338614
- nuo-6: (Nematoda Life Stage, in situ reporter) PMID:20346072
- oct-1: (Nematoda Life Stage, in situ reporter) PMID:15338614
- oga-1: (Nematoda Life Stage, in situ reporter) PMID:20576486
- ogdh-1: (Nematoda Life Stage, in situ reporter) PMID:15338614
- ogdh-2: (Nematoda Life Stage, in situ reporter) PMID:15338614
- oig-4 (Immunoglobulin domain-containing protein oig-4): (Nematoda Life Stage, in situ reporter) PMID:21252855
- ooc-5: (Nematoda Life Stage, in situ reporter) PMID:24098140
- orai-1 (Protein orai): (Nematoda Life Stage, in situ reporter) PMID:15338614
- osg-1: (Nematoda Life Stage, in situ reporter) PMID:25527286
- ost-1: (Nematoda Life Stage, in situ reporter) PMID:8257796; (Nematoda Life Stage, in situ reporter) PMID:26926673; 2 more
- ostd-1: (Nematoda Life Stage, in situ reporter) PMID:15338614
- oxa-1: (Nematoda Life Stage, in situ reporter) PMID:24472117
- paa-1: (Nematoda Life Stage, in situ reporter) PMID:15338614
- pacs-1: (Nematoda Life Stage, in situ reporter) PMID:16049479
- pad-1: (Nematoda Life Stage, in situ reporter) PMID:15338614
- pad-2: (Nematoda Life Stage, in situ reporter) PMID:15233996
- pals-26: (Nematoda Life Stage, in situ reporter) PMID:15338614
- pan-1: (Nematoda Life Stage, in situ reporter) PMID:23682709
- pap-1: (Nematoda Life Stage, in situ reporter) PMID:15338614
- paqr-1: (Nematoda Life Stage, in situ reporter) PMID:15338614
- par-1: (Nematoda Life Stage, in situ reporter) PMID:15338614
- parg-1: (Nematoda Life Stage, in situ reporter) PMID:15338614
- pars-2: (Nematoda Life Stage, in situ reporter) PMID:15338614
- pas-4: (Nematoda Life Stage, in situ reporter) PMID:15338614
- pas-5: (Nematoda Life Stage, in situ reporter) PMID:21930893
- pat-10: (Nematoda Life Stage, in situ reporter); (Nematoda Life Stage, in situ reporter) PMID:9113409; 2 more
- pat-2 (Integrin alpha pat-2): (Nematoda Life Stage, in situ reporter) PMID:17606640; (Nematoda Life Stage, in situ reporter) PMID:22615577
- pat-4 (Integrin-linked protein kinase homolog pat-4): (Nematoda Life Stage, in situ reporter) PMID:12015115; (Nematoda Life Stage, in situ reporter) PMID:24314125; 1 more
- pat-6: (Nematoda Life Stage, immunohistochemistry) PMID:12781130
- pat-9 (C2H2-type domain-containing protein;Zinc finger protein pat-9): (Nematoda Life Stage, immunohistochemistry) PMID:22616817
- pbo-5: (Nematoda Life Stage, in situ reporter) PMID:18191228
- pbo-6: (Nematoda Life Stage, in situ reporter) PMID:18191228
- pcca-1: (Nematoda Life Stage, in situ reporter) PMID:15338614
- pck-1: (Nematoda Life Stage, in situ reporter) PMID:32240955
- pck-2: (larva Ce, in situ reporter) PMID:32841230; (Nematoda Life Stage, expression assay) PMID:32240955
- pcm-1: (Nematoda Life Stage, in situ reporter) PMID:18977240
- pcp-5: (Nematoda Life Stage, in situ reporter) PMID:15338614
- pcs-1: (Nematoda Life Stage, in situ reporter) PMID:20221439
- pcyt-2.2: (Nematoda Life Stage, in situ reporter) PMID:11997343
- pde-2: (Nematoda Life Stage, in situ reporter) PMID:15338614
- pdfr-1: (Nematoda Life Stage, in situ reporter) PMID:15338614; (Nematoda Life Stage, in situ reporter) PMID:18390545; 1 more
- pdhb-1: (Nematoda Life Stage, in situ reporter) PMID:15338614
- pdi-6: (Nematoda Life Stage, in situ reporter) PMID:15338614
- peli-1: (Nematoda Life Stage, in situ reporter) PMID:15338614
- pelo-1: (Nematoda Life Stage, in situ reporter) PMID:15338614
- pezo-1: (Nematoda Life Stage, in situ reporter) PMID:35100363
- pfd-1: (Nematoda Life Stage, in situ reporter) PMID:21611156; (Nematoda Life Stage, in situ reporter) PMID:18062952; 1 more
- pfd-3: (Nematoda Life Stage, in situ reporter) PMID:18062952
- pfd-5: (Nematoda Life Stage, in situ reporter) PMID:18062952
- pfd-6: (Nematoda Life Stage, in situ reporter) PMID:18062952
- pfn-3: (Nematoda Life Stage, immunohistochemistry) PMID:16317718
- pgm-1: (Nematoda Life Stage, in situ reporter) PMID:15338614
- pgp-4: (Nematoda Life Stage, in situ reporter) PMID:15338614
- phaf-1 (PHAF1 protein T01G9.2): (adult Ce, in situ reporter) PMID:38869949
- phb-1 (Mitochondrial prohibitin complex protein 1): (Nematoda Life Stage, in situ reporter) PMID:19812672
- phb-2: (Nematoda Life Stage, in situ reporter) PMID:19812672
- phf-5: (Nematoda Life Stage, in situ reporter) PMID:12359262
- phm-2: (Nematoda Life Stage, in situ reporter) PMID:30965033
- pho-14: (Nematoda Life Stage, in situ reporter) PMID:17848203
- php-3: (Nematoda Life Stage, in situ reporter) PMID:17244357
- picd-1: (larva Ce, in situ reporter) PMID:35835800
- pign-1: (Nematoda Life Stage, in situ reporter) PMID:27980068
- pitr-1: (Nematoda Life Stage, in situ reporter) PMID:27449055; (adult Ce, expression assay) PMID:27449055
- pkc-2: (Nematoda Life Stage, in situ reporter) PMID:28716951; (Nematoda Life Stage, northern) PMID:9045693
- pkn-1: (Nematoda Life Stage, in situ reporter) PMID:21611156; (Nematoda Life Stage, in situ reporter) PMID:21277858
- plc-1: (Nematoda Life Stage, in situ reporter) PMID:23887678
- pld-1: (Nematoda Life Stage, in situ reporter) PMID:15338614
- plp-1: (Nematoda Life Stage, in situ reporter) PMID:15338614
- plr-1: (Nematoda Life Stage, in situ reporter) PMID:25448694
- plx-1: (Nematoda Life Stage, in situ reporter) PMID:15338614; (Nematoda Life Stage, in situ reporter) PMID:15073148
- png-1: (Nematoda Life Stage, in situ reporter) PMID:20130186
- pnk-4 (4'-phosphopantetheine phosphatase): (Nematoda Life Stage, in situ reporter) PMID:15338614
- pole-3: (Nematoda Life Stage, in situ reporter) PMID:17244357
- pos-1: (Nematoda Life Stage, in situ reporter) PMID:31073019
- ppfr-1: (Nematoda Life Stage, in situ reporter) PMID:20226079
- ppk-1: (Nematoda Life Stage, in situ reporter) PMID:18037397
- ppk-2: (Nematoda Life Stage, in situ reporter) PMID:15338614
- ppk-3: (Nematoda Life Stage, in situ reporter) PMID:15338614
- pptr-1: (Nematoda Life Stage, in situ reporter) PMID:15338614
- pptr-2: (Nematoda Life Stage, in situ reporter) PMID:15338614
- pqbp-1.1: (Nematoda Life Stage, in situ reporter) PMID:15338614
- pqn-21 (C2H2-type domain-containing protein): (Nematoda Life Stage, in situ reporter) PMID:23586691
- prdx-2: (Nematoda Life Stage, in situ reporter) PMID:25640076
- prel-1: (Nematoda Life Stage, in situ reporter) PMID:15338614
- prmt-1: (Nematoda Life Stage, in situ reporter) PMID:21531333; (Nematoda Life Stage, in situ reporter) PMID:21611156; 1 more
- prp-40: (Nematoda Life Stage, expression assay) PMID:34348142
- pry-1: (Nematoda Life Stage, in situ reporter) PMID:12023307
- pssy-1: (Nematoda Life Stage, in situ reporter) PMID:15338614
- ptp-2: (Nematoda Life Stage, in situ reporter) PMID:17174523
- ptp-3: (Nematoda Life Stage, in situ reporter) PMID:15338614
- pvf-1: (Nematoda Life Stage, immunohistochemistry) PMID:24004945
- pxd-1 (PSI domain-containing protein): (Nematoda Life Stage, in situ reporter) PMID:15338614
- pxl-1: (Nematoda Life Stage, in situ reporter) PMID:21633109; (Nematoda Life Stage, immunohistochemistry) PMID:21633109
- pxn-1: (Nematoda Life Stage, in situ reporter) PMID:25475546
- pyk-1: (Nematoda Life Stage, in situ reporter) PMID:15338614
- qua-1: (Nematoda Life Stage, in situ reporter) PMID:15338614
- R04B5.5: (Nematoda Life Stage, in situ reporter) PMID:17848203
- R04F11.5: (Nematoda Life Stage, in situ reporter) PMID:21611156; (Nematoda Life Stage, in situ reporter) PMID:15338614
- R07E5.7: (Nematoda Life Stage, in situ reporter) PMID:15338614; (Nematoda Life Stage, in situ reporter) PMID:21611156
- R09A8.5: (Nematoda Life Stage, in situ reporter) PMID:11997343
- R11F4.1: (Nematoda Life Stage, in situ reporter) PMID:15338614
- R12E2.11: (Nematoda Life Stage, in situ reporter) PMID:19645718
- R12E2.13: (Nematoda Life Stage, in situ reporter) PMID:15338614
- R12E2.7: (Nematoda Life Stage, in situ reporter) PMID:11997343
- R148.3: (all stages Ce, in situ reporter) PMID:28620088
- R166.2: (Nematoda Life Stage, in situ reporter) PMID:15338614
- R74.7: (Nematoda Life Stage, in situ reporter) PMID:15338614
- rab-1: (Nematoda Life Stage, in situ reporter) PMID:15338614
- rab-10: (Nematoda Life Stage, in situ reporter) PMID:16394106
- rab-6.1: (Nematoda Life Stage, in situ reporter) PMID:26891225
- rab-6.2: (Nematoda Life Stage, in situ reporter) PMID:22213799; (Nematoda Life Stage, in situ reporter) PMID:15338614
- rab-8: (Nematoda Life Stage, in situ reporter) PMID:21611156
- rabx-5: (Nematoda Life Stage, in situ reporter) PMID:32966783
- rap-1: (Nematoda Life Stage, in situ reporter) PMID:15338614
- rars-2: (Nematoda Life Stage, in situ reporter) PMID:11997343
- rbm-26: (Nematoda Life Stage, in situ reporter) PMID:15338614
- rbm-28 (RRM domain-containing protein): (Nematoda Life Stage, in situ reporter) PMID:15338614
- rcat-1: (Nematoda Life Stage, in situ reporter) PMID:17244357
- rep-1: (Nematoda Life Stage, in situ reporter) PMID:19090809
- repo-1: (Nematoda Life Stage, in situ reporter) PMID:15338614
- rer-1: (Nematoda Life Stage, in situ reporter) PMID:15338614
- rfip-1: (Nematoda Life Stage, in situ reporter) PMID:26539892
- rfl-1: (Nematoda Life Stage, in situ reporter) PMID:15338614
- rhr-2 (Ammonium transporter AmtB-like domain-containing protein): (adult Ce, in situ reporter) PMID:26872996; (larva Ce, in situ reporter) PMID:26872996
- rhy-1: (Nematoda Life Stage, in situ reporter) PMID:16980385
- ric-3: (Nematoda Life Stage, in situ reporter) PMID:11867529
- rict-1: (Nematoda Life Stage, in situ reporter) PMID:19240135
- rig-6: (Nematoda Life Stage, in situ reporter) PMID:19341471
- rin-1: (Nematoda Life Stage, in situ reporter) PMID:23900541
- rml-1: (Nematoda Life Stage, in situ reporter) PMID:21611156; (Nematoda Life Stage, in situ reporter) PMID:15338614
- rnf-121: (Nematoda Life Stage, in situ reporter) PMID:20357004
- rnf-145: (Nematoda Life Stage, in situ reporter) PMID:15338614
- rnr-1: (Nematoda Life Stage, in situ reporter) PMID:15338614
- rnst-2: (Nematoda Life Stage, in situ reporter) PMID:30102152
- rnt-1: (Nematoda Life Stage, in situ reporter) PMID:16226243; (Nematoda Life Stage, in situ reporter) PMID:16236764
- rol-3: (Nematoda Life Stage, in situ reporter) PMID:15338614
- rpl-10L: (Nematoda Life Stage, in situ reporter) PMID:15338614
- rpl-11.2: (Nematoda Life Stage, in situ reporter) PMID:15338614
- rpl-12: (Nematoda Life Stage, in situ reporter) PMID:15338614
- rpl-17: (Nematoda Life Stage, in situ reporter) PMID:15338614
- rpl-19 (Large ribosomal subunit protein eL19): (Nematoda Life Stage, in situ reporter) PMID:15338614
- rpl-23: (Nematoda Life Stage, in situ reporter) PMID:15338614
- rpl-24 (Large ribosomal subunit protein eL24): (Nematoda Life Stage, in situ reporter) PMID:15338614
- rpl-28: (Nematoda Life Stage, in situ reporter) PMID:15338614
- rpl-31: (Nematoda Life Stage, in situ reporter) PMID:15338614
- rpl-32: (Nematoda Life Stage, in situ reporter) PMID:15338614
- rpl-34: (Nematoda Life Stage, in situ reporter) PMID:15338614
- rpl-7A (Large ribosomal subunit protein eL8): (Nematoda Life Stage, in situ reporter) PMID:15338614
- rpl-9: (Nematoda Life Stage, in situ reporter) PMID:15338614
- rplp-0: (Nematoda Life Stage, in situ reporter) PMID:15338614
- rplp-2.2: (Nematoda Life Stage, in situ reporter) PMID:15338614; (Nematoda Life Stage, in situ reporter) PMID:11997343
- rpn-10: (Nematoda Life Stage, in situ reporter) PMID:26828939
- rpn-3: (Nematoda Life Stage, in situ reporter) PMID:15338614
- rpn-5: (Nematoda Life Stage, in situ reporter) PMID:15338614
- rpn-7: (Nematoda Life Stage, in situ reporter) PMID:15338614
- rpn-8: (Nematoda Life Stage, in situ reporter) PMID:15338614
- rps-17: (Nematoda Life Stage, in situ reporter) PMID:15338614
- rps-21: (Nematoda Life Stage, in situ reporter) PMID:15338614
- rps-23: (Nematoda Life Stage, in situ reporter) PMID:15338614
- rps-27: (Nematoda Life Stage, in situ reporter) PMID:15338614
- rps-29: (Nematoda Life Stage, in situ reporter) PMID:15338614
- rps-4: (Nematoda Life Stage, in situ reporter) PMID:15338614
- rpsa-1: (Nematoda Life Stage, in situ reporter) PMID:15338614
- rpt-2: (Nematoda Life Stage, in situ reporter) PMID:15338614
- rpt-3: (Nematoda Life Stage, in situ reporter) PMID:15338614
- rpt-5 (26S protease regulatory subunit 6A): (Nematoda Life Stage, in situ reporter) PMID:15338614
- rpy-1: (Nematoda Life Stage, in situ reporter) PMID:15338614; (Nematoda Life Stage, in situ reporter) PMID:17612406; 1 more
- rsbp-1: (Nematoda Life Stage, in situ reporter) PMID:22629462; (Nematoda Life Stage, in situ reporter) PMID:21611156; 1 more
- rsd-3: (Nematoda Life Stage, in situ reporter) PMID:27306325
- rskn-2: (Nematoda Life Stage, in situ reporter) PMID:15338614
- rsp-1: (Nematoda Life Stage, in situ reporter) PMID:15338614
- rsp-3: (Nematoda Life Stage, in situ reporter) PMID:15338614
- rsp-8: (Nematoda Life Stage, in situ reporter) PMID:15338614
- rsu-1: (adult Ce, in situ reporter) PMID:27307240; (Nematoda Life Stage, expression assay) PMID:27307240
- rtcb-1: (Nematoda Life Stage, in situ reporter) PMID:15338614
- rtfo-1: (Nematoda Life Stage, in situ reporter) PMID:15338614; (Nematoda Life Stage, in situ reporter) PMID:21611156
- sago-1: (Nematoda Life Stage, expression assay) PMID:36790166
- sahd-1: (Nematoda Life Stage, in situ reporter) PMID:15338614
- sams-1: (Nematoda Life Stage, in situ reporter) PMID:21389045
- sams-3: (Nematoda Life Stage, in situ reporter) PMID:15338614
- sax-3: (Nematoda Life Stage, in situ reporter) PMID:9458046; (Nematoda Life Stage, in situ reporter) PMID:15338614
- sax-7: (Nematoda Life Stage, immunohistochemistry) PMID:11502758
- sca-1 (Calcium-transporting ATPase): (Nematoda Life Stage, in situ reporter) PMID:11559701; (Nematoda Life Stage, in situ reporter) PMID:11167007
- scav-3: (Nematoda Life Stage, in situ reporter) PMID:15338614
- scd-1: (Nematoda Life Stage, in situ reporter) PMID:15338614
- scd-2 (ALK tyrosine kinase receptor homolog scd-2): (Nematoda Life Stage, in situ reporter) PMID:15338614
- scpl-1: (Nematoda Life Stage, in situ reporter) PMID:18337465
- scrm-3: (Nematoda Life Stage, in situ reporter) PMID:17612406; (Nematoda Life Stage, in situ reporter) PMID:11997343
- sdha-1: (Nematoda Life Stage, in situ reporter) PMID:32240955; (Nematoda Life Stage, in situ reporter) PMID:15338614
- sdhb-1: (Nematoda Life Stage, in situ reporter) PMID:15338614
- sdhd-1: (Nematoda Life Stage, in situ reporter) PMID:15338614
- seb-3 (G_PROTEIN_RECEP_F2_4 domain-containing protein): (Nematoda Life Stage, in situ reporter) PMID:22853648
- sec-10: (Nematoda Life Stage, in situ reporter) PMID:25301900
- sec-22: (Nematoda Life Stage, in situ reporter) PMID:15338614
- sec-5: (Nematoda Life Stage, in situ reporter) PMID:15338614
- sel-10: (Nematoda Life Stage, in situ reporter) PMID:17626846
- sel-11: (Nematoda Life Stage, in situ reporter) PMID:36924492
- sel-7: (Nematoda Life Stage, in situ reporter) PMID:19500563
- sel-9: (Nematoda Life Stage, in situ reporter) PMID:15338614
- selt-1.1: (all stages Ce, in situ reporter) PMID:28347729
- sem-4: (Nematoda Life Stage, in situ reporter) PMID:28614700
- sem-5: (Nematoda Life Stage, in situ reporter) PMID:16495308
- ser-2: (Nematoda Life Stage, in situ reporter) PMID:14568548
- ser-5: (Nematoda Life Stage, in situ reporter) PMID:19193891; (Nematoda Life Stage, in situ reporter) PMID:17082916; 1 more
- serp-1.1: (Nematoda Life Stage, in situ reporter) PMID:15338614
- set-17: (Nematoda Life Stage, in situ reporter) PMID:11997343
- set-18: (Nematoda Life Stage, in situ reporter) PMID:17848203; (Nematoda Life Stage, in situ reporter) PMID:21611156
- seu-1: (Nematoda Life Stage, in situ reporter) PMID:17716643
- sft-1: (Nematoda Life Stage, in situ reporter) PMID:24472117
- sft-4: (Nematoda Life Stage, in situ reporter) PMID:15533247; (Nematoda Life Stage, in situ reporter) PMID:29643117; 2 more
- sftb-2: (Nematoda Life Stage, in situ reporter) PMID:15338614
- sgca-1: (Nematoda Life Stage, in situ reporter) PMID:17848203
- sgcb-1: (Nematoda Life Stage, in situ reporter) PMID:16480708; (Nematoda Life Stage, in situ reporter) PMID:17848203
- sgt-1: (Nematoda Life Stage, in situ reporter) PMID:15338614
- shc-1: (Nematoda Life Stage, in situ reporter) PMID:15338614; (Nematoda Life Stage, in situ reporter) PMID:18809575
- shk-1: (Nematoda Life Stage, in situ reporter) PMID:16899454; (Nematoda Life Stage, in situ reporter) PMID:21611156
- shl-1: (Nematoda Life Stage, in situ reporter) PMID:16899454
- siah-1: (Nematoda Life Stage, in situ reporter) PMID:15338614
- sid-3: (Nematoda Life Stage, in situ reporter) PMID:22912399
- sip-1: (Nematoda Life Stage, in situ reporter) PMID:31073019
- sir-2.2: (Nematoda Life Stage, immunohistochemistry) PMID:23438705; (Nematoda Life Stage, in situ reporter) PMID:15338614
- sir-2.3: (Nematoda Life Stage, in situ reporter) PMID:23438705
- sknr-1: (Nematoda Life Stage, in situ reporter) PMID:15338614
- slc-25A42: (Nematoda Life Stage, in situ reporter) PMID:15338614
- slc-36.1: (Nematoda Life Stage, in situ reporter) PMID:15338614
- slc-5A12: (Nematoda Life Stage, in situ reporter) PMID:15338614
- sli-1: (Nematoda Life Stage, in situ reporter) PMID:23271977
- slo-1: (Nematoda Life Stage, immunohistochemistry) PMID:11738032; (Nematoda Life Stage, in situ reporter) PMID:20700105; 3 more
- slo-2: (Nematoda Life Stage, in situ reporter) PMID:15338614; (Nematoda Life Stage, in situ reporter) PMID:10903569
- slt-1 (Slit homolog 1 protein): (Nematoda Life Stage, in situ reporter) PMID:11604136; (Nematoda Life Stage, in situ reporter) PMID:18296652
- smi-1: (Nematoda Life Stage, in situ reporter) PMID:16964508
- smim-14: (Nematoda Life Stage, in situ reporter) PMID:24098140
- smn-1: (Nematoda Life Stage, in situ reporter) PMID:10545592

Identifier: WBbt:0005813
Parent terms: is a muscular system
Child terms with annotated genes: striated muscle (30); ventral left quadrant body wall muscle (14); head muscle (200)
